IKBKB (Homo sapiens): relations recorded in curated interaction databases

IKBKB interacts with ACTG1 (IntAct) [PMID 14743216]; ACVR1 (BIND) [PMID 15761153]; AKT1 (IntAct/BioGRID/HPRD) [PMID 10485711, 15856005, 17660512, 22689577, 25241761]; ANGPTL8 (BioGRID) [PMID 29255244]; APOA1 (BIND) [PMID 15494311]; ARRB1 (HPRD) [PMID 15173580]; ARRB2 (HPRD) [PMID 15173580]; ATG4B (IntAct) [PMID 19959994]; ATM (BIND/BioGRID) [PMID 15494311, 32731169]; AURKA (IntAct/DIP/BioGRID/HPRD) [PMID 17939994]; BCL10 (IntAct/DIP/BioGRID) [PMID 11113112, 14695475, 17213322, 19118383]; BCL2 (BioGRID) [PMID 22262057]; BIRC2 (BIND) [PMID 15494311]; BIRC3 (BIND/IntAct/BioGRID) [PMID 15494311, 25241761]; BNIP3L (BioGRID) [PMID 29474632]; BRAP (BioGRID) [PMID 21670849]; BTRC (DIP/BioGRID) [PMID 11158290, 17213322, 19656241, 20797629]; C1QBP (IntAct) [PMID 14743216]; CALCOCO2 (BioGRID) [PMID 29474632, 33815386]; CALM2 (IntAct) [PMID 14743216]; CARD11 (DIP) [PMID 19118383]; CASP8 (BioGRID/HPRD) [PMID 11002417, 35831314]; CCAR2 (IntAct/BioGRID/HPRD) [PMID 14743216, 35831314]; CCNA2 (BIND) [PMID 15494311]; CCND1 (BIND) [PMID 15494311].
IKBKB interacts with CCT8L2 (BioGRID) [PMID 33961781]; CD40 (BioGRID) [PMID 20614026]; CD82 (BIND) [PMID 15494311]; CDC37 (BIND/IntAct/DIP/BioGRID/HPRD) [PMID 11864612, 14743216, 21903422, 25036637, 26496610, 33961781 and 2 more]; CDKN2A (BioGRID) [PMID 20152798]; CENPE (BIND) [PMID 15494311]; CHUK (BIND/IntAct/DIP/BioGRID/HPRD) [PMID 9346241, 9346484, 9346485, 9721103, 9751060, 9914500 and 40 more]; CLTC (IntAct/BioGRID) [PMID 14743216, 25241761]; COMMD7 (BioGRID) [PMID 26060140]; COPS3 (BioGRID) [PMID 19656241, 23636414]; COPS4 (BioGRID) [PMID 19656241]; COPS5 (BioGRID) [PMID 19656241, 23636414, 31950832]; COPS7A (BioGRID) [PMID 19656241]; CREBBP (IntAct/BioGRID) [PMID 11971985, 14597638, 25241761, 35831314]; CSF2RA (IntAct/BioGRID/HPRD) [PMID 12637324, 25241761]; CSF2RB (BioGRID) [PMID 12637324]; CSNK1A1 (IntAct/DIP) [PMID 19118383]; CSNK2B (BioGRID) [PMID 20797629]; CSTF3 (BIND) [PMID 15494311]; CTNNB1 (IntAct/BioGRID/HPRD) [PMID 11527961, 25241761]; CTSD (BIND) [PMID 15494311]; CUEDC2 (BioGRID) [PMID 18362886]; CUL1 (BioGRID/HPRD) [PMID 14743216, 19656241, 35831314]; CUL3 (BioGRID) [PMID 19818716, 35563538]; CUL4A (BioGRID) [PMID 32235678].
IKBKB interacts with CXCL10 (BIND) [PMID 15494311]; CXCL8 (BIND) [PMID 15494311]; DDB2 (BIND) [PMID 15494311]; DHCR24 (IntAct/BioGRID) [PMID 25852190]; DLG2 (BIND) [PMID 15494311]; DNMBP (IntAct) [PMID 20855622]; DPP4 (BioGRID) [PMID 17287217]; DUSP1 (BioGRID) [PMID 10022904]; E2F4 (BioGRID) [PMID 18542057]; EEF1AKMT3 (BioGRID) [PMID 33961781]; EGLN3 (BioGRID) [PMID 19786027, 23732909]; EHD1 (BIND) [PMID 15494311]; EIF2AK2 (BioGRID/HPRD) [PMID 10848580]; EIF2AK3 (HPRD) [PMID 10848580]; ELP1 (BIND/BioGRID/HPRD) [PMID 9751059, 35831314]; EPAS1 (BioGRID) [PMID 26500060]; EPRS1 (IntAct) [PMID 14743216]; ERC1 (BioGRID) [PMID 15218148, 20932476]; FAF1 (BioGRID) [PMID 17684021]; FANCA (BioGRID/HPRD) [PMID 12210728]; FBL (HPRD) [PMID 14743216]; FBXO8 (BIND) [PMID 15494311]; FBXW11 (BioGRID/HPRD) [PMID 14743216, 35831314]; FBXW7 (HPRD) [PMID 14743216]; FGF2 (BIND) [PMID 15494311].
IKBKB interacts with FGF4 (BIND) [PMID 15494311]; FKBP4 (IntAct/BioGRID) [PMID 21903422]; FKBP5 (IntAct/BioGRID) [PMID 21903422, 33961781, 35271311]; FLI1 (BIND) [PMID 15494311]; FLNA (IntAct) [PMID 14743216]; FLNC (BioGRID) [PMID 22863883]; FLRT1 (BIND) [PMID 15494311]; FOSL1 (BIND) [PMID 15494311]; FOXO3 (BIND/IntAct/BioGRID/HPRD) [PMID 15084260, 25241761]; GAL (BIND) [PMID 15494311]; GLI1 (BioGRID) [PMID 26603838]; GSTM3 (BioGRID) [PMID 33961781]; GSTP1 (BIND) [PMID 15494311]; GTF2E1 (BioGRID) [PMID 33961781]; GTF2H1 (BIND) [PMID 15494311]; HBB (BIND) [PMID 15494311]; HBE1 (BIND) [PMID 15494311]; HIF1A (BioGRID) [PMID 26500060]; HNRNPU (IntAct/BioGRID) [PMID 14743216, 20797629]; HOMER3 (BioGRID) [PMID 20693425]; HSP90AA1 (IntAct/DIP/BioGRID/HPRD) [PMID 11864612, 14743216, 19786027, 35831314]; HSP90AB1 (IntAct/BioGRID/HPRD) [PMID 14743216, 25241761, 35831314]; HSPA1L (IntAct) [PMID 14743216]; HSPA5 (IntAct) [PMID 14743216]; HSPA8 (IntAct) [PMID 14743216].
IKBKB interacts with HSPA9 (IntAct) [PMID 14743216]; HSPB1 (BioGRID) [PMID 16840786]; HTT (BioGRID) [PMID 20026656]; IFIT5 (BioGRID) [PMID 26334375]; IGF2 (BIND) [PMID 15494311]; IGF2-AS (BIND) [PMID 15494311]; IKBKE (BioGRID) [PMID 9914500, 23453969]; IKBKG (BIND/IntAct/DIP/BioGRID/HPRD) [PMID 9751060, 10968790, 10980203, 11057907, 11864612, 11971985 and 91 more]; IQGAP1 (IntAct) [PMID 14743216]; IQGAP2 (BioGRID/HPRD) [PMID 14743216, 35831314]; IRAK1 (BioGRID/HPRD) [PMID 11096118, 18180283]; IRF3 (IntAct) [PMID 21782231]; IRS1 (BioGRID) [PMID 12351658]; ITCH (BioGRID) [PMID 26603838]; JPH3 (IntAct) [PMID 32814053]; JUN (BioGRID) [PMID 19656241]; KCTD14 (BioGRID) [PMID 33961781]; KDF1 (BioGRID) [PMID 32239614]; KEAP1 (IntAct/BioGRID) [PMID 19818716, 20600852, 24322982, 25926686, 27387502, 30126895 and 1 more]; KLHL21 (BioGRID) [PMID 27387502]; KPNA2 (BioGRID/HPRD) [PMID 14743216, 35831314]; LAMTOR1 (BioGRID) [PMID 34079125]; LATS2 (BioGRID) [PMID 25946971]; LMO1 (BIND) [PMID 15494311]; LPAR6 (HPRD) [PMID 14743216].
IKBKB interacts with LRBA (BIND) [PMID 15494311]; LRPPRC (BioGRID/HPRD) [PMID 14743216, 35831314]; LRRC14 (BioGRID) [PMID 27426725]; LYZ (IntAct) [PMID 14743216]; MACROD1 (BioGRID) [PMID 25735744]; MALT1 (IntAct/DIP/BioGRID) [PMID 19118383]; MAP3K1 (IntAct/BioGRID) [PMID 9819420, 11057907, 16286467]; MAP3K11 (BioGRID/HPRD) [PMID 10713178]; MAP3K13 (BioGRID/HPRD) [PMID 12492477]; MAP3K14 (BIND/IntAct/DIP/BioGRID/HPRD) [PMID 9346485, 9520446, 10195894, 10733566, 11278268, 14743216 and 6 more]; MAP3K21 (IntAct) [PMID 26859459]; MAP3K3 (IntAct/HPRD) [PMID 11429546, 14636585, 14743216]; MAP3K7 (IntAct/DIP/BioGRID/HPRD) [PMID 10195894, 10807933, 12547194, 17363905, 17363973, 18316610 and 15 more]; MAPK14 (BioGRID) [PMID 20797629]; MARCHF2 (BioGRID) [PMID 32935379]; MARK3 (IntAct) [PMID 17363905]; MAVS (IntAct/BioGRID) [PMID 16177806, 21782231, 25636800]; MCC (HPRD) [PMID 14743216]; MED13 (BIND) [PMID 15494311]; MEN1 (BIND) [PMID 15494311]; MEOX2 (BioGRID) [PMID 20421348]; MMP1 (BIND) [PMID 15494311]; MRFAP1L1 (BioGRID) [PMID 33961781]; MRPL23 (BIND) [PMID 15494311]; MRPL44 (BioGRID) [PMID 36736316].
IKBKB interacts with MTDH (BioGRID) [PMID 22199357]; MTIF2 (BioGRID/HPRD) [PMID 14743216, 35831314]; MTOR (BioGRID) [PMID 18490760, 18519641]; MUC1 (BioGRID) [PMID 18037881]; MYC (BioGRID) [PMID 33461590]; MYD88 (IntAct) [PMID 16365431]; MYH10 (IntAct) [PMID 14743216]; NAA20 (BioGRID) [PMID 19716809]; NBR1 (BioGRID) [PMID 29474632]; NCAM1 (BIND) [PMID 15494311]; NCOA2 (IntAct) [PMID 11971985]; NCOA3 (IntAct/BioGRID/HPRD) [PMID 11971985, 16051665]; NEDD4L (BioGRID) [PMID 18981174]; NEK1 (BIND) [PMID 15494311]; NFKB1 (IntAct/BioGRID/HPRD) [PMID 10469655, 11158290, 11976329, 14743216, 22536447, 25241761 and 2 more]; NFKB2 (IntAct/DIP/BioGRID/HPRD) [PMID 14743216, 35831314]; NFKBIA (BIND/IntAct/DIP/BioGRID/HPRD) [PMID 9346485, 9520446, 9689078, 9721103, 9751059, 9891086 and 63 more]; NFKBIB (BIND/IntAct/DIP/BioGRID/HPRD) [PMID 9346485, 9689078, 14743216, 33961781]; NGFR (BioGRID) [PMID 12034707, 23017601]; NLRC5 (IntAct/BioGRID) [PMID 20434986]; NLRP2 (BioGRID) [PMID 15456791]; NLRX1 (BioGRID) [PMID 21703539]; NQO2 (BioGRID) [PMID 36736316]; NR2C2 (HPRD) [PMID 12547194]; NUP98 (BIND) [PMID 15494311].
IKBKB interacts with OPTN (BioGRID) [PMID 29474632]; PARP1 (IntAct) [PMID 14743216]; PC (BIND) [PMID 15494311]; PCNA (IntAct) [PMID 26030842]; PDCD2 (HPRD) [PMID 14743216]; PDGFC (BIND) [PMID 15494311]; PEBP1 (HPRD) [PMID 11585904]; PELI1 (BioGRID) [PMID 21204785]; PKD2 (BIND) [PMID 15494311]; PKM (IntAct) [PMID 24606918]; PLEKHA4 (BioGRID) [PMID 31091453]; PLEKHB1 (BIND) [PMID 15494311]; PLK1 (BioGRID) [PMID 18957422]; POLR1A (BioGRID) [PMID 35831314]; POLR1B (BioGRID/HPRD) [PMID 14743216, 35831314]; POLR1D (HPRD) [PMID 14743216]; POLR1E (BioGRID/HPRD) [PMID 14743216, 35831314]; POLR1G (BioGRID/HPRD) [PMID 14743216, 35831314]; POLR2H (BioGRID/HPRD) [PMID 14743216, 35831314]; POLR2L (HPRD) [PMID 14743216]; PPARG (BioGRID) [PMID 19596656]; PPM1B (BioGRID/HPRD) [PMID 14585847]; PPP1CA (BioGRID) [PMID 18362886, 18949366]; PPP1R15A (BioGRID) [PMID 18362886]; PPP2CA (IntAct/BioGRID) [PMID 16126728, 16129692].
IKBKB interacts with PPP2R3C (BioGRID) [PMID 20925653]; PPP4C (BioGRID) [PMID 27391343]; PPP4R1 (BioGRID) [PMID 27391343]; PPP4R2 (BioGRID) [PMID 27391343]; PRCP (BIND) [PMID 15494311]; PRDX3 (BioGRID) [PMID 12492477]; PRKCA (BioGRID) [PMID 10022904]; PRKCB (IntAct/BioGRID/HPRD) [PMID 12070292, 25241761]; PRKCD (BioGRID) [PMID 10022904]; PRKCE (BioGRID) [PMID 23123196]; PRKCI (BioGRID) [PMID 10022904]; PRKCQ (BIND/BioGRID/HPRD) [PMID 11120819, 15802604, 17363905, 20164171]; PRKCZ (HPRD) [PMID 10195894]; PRKDC (BioGRID) [PMID 9632806]; PSG1 (IntAct/BioGRID) [PMID 28514442, 33961781]; PTPN13 (BIND) [PMID 15494311]; PYCARD (IntAct/BioGRID) [PMID 12486103]; PYGL (IntAct/BioGRID) [PMID 21903422]; PYGM (BIND) [PMID 15494311]; QKI (BioGRID) [PMID 33961781]; RAN (IntAct/BioGRID) [PMID 25852190]; RASAL2 (HPRD) [PMID 14743216]; RASGRP2 (BIND) [PMID 15494311]; RBCK1 (DIP) [PMID 21455180]; RBL1 (BIND) [PMID 15494311].
IKBKB interacts with REL (BioGRID/HPRD) [PMID 14743216, 35831314]; RELA (BIND/IntAct/BioGRID/HPRD) [PMID 10521409, 12842894, 14743216, 15489227, 15494311, 16046471 and 7 more]; RETSAT (BioGRID) [PMID 36736316]; RFC1 (BIND) [PMID 15494311]; RICTOR (BioGRID) [PMID 23872070]; RIPK1 (BioGRID) [PMID 10980203, 21606198, 35831314]; RNF11 (BioGRID) [PMID 31985874]; RNF31 (DIP) [PMID 21455180]; RNF8 (BioGRID) [PMID 28499869]; RO60 (BioGRID) [PMID 35831314]; ROCK1 (BioGRID) [PMID 24240172]; RPL30 (BioGRID/HPRD) [PMID 14743216, 35831314]; RPL4 (BioGRID/HPRD) [PMID 14743216, 35831314]; RPL6 (BioGRID/HPRD) [PMID 14743216, 35831314]; RPL8 (HPRD) [PMID 14743216]; RPS11 (HPRD) [PMID 14743216]; RPS13 (HPRD) [PMID 14743216]; RPS27A (HPRD) [PMID 16267042]; RPS3 (IntAct) [PMID 21399639]; RPTOR (BioGRID) [PMID 18519641, 23872070]; RRM1 (BIND) [PMID 15494311]; SASH1 (BioGRID) [PMID 23776175, 30480076]; SEC16A (BioGRID) [PMID 35831314]; SF1 (BIND) [PMID 15494311]; SHARPIN (IntAct/DIP/BioGRID) [PMID 21455180].
IKBKB interacts with SKP1 (BioGRID/HPRD) [PMID 14743216, 35831314]; SKP2 (BioGRID) [PMID 29474632, 34865098]; SLC1A2 (BIND) [PMID 15494311]; SLC25A13 (IntAct/BioGRID) [PMID 25852190]; SLC25A22 (IntAct/BioGRID) [PMID 25852190]; SLC3A2 (BIND) [PMID 15494311]; SLC6A5 (BIND) [PMID 15494311]; SMARCC1 (IntAct) [PMID 14743216]; SMN1 (BioGRID) [PMID 28214532]; SMN2 (BioGRID) [PMID 28214532]; SPATA2 (BioGRID) [PMID 27307491]; SPI1 (BIND) [PMID 15494311]; SQSTM1 (IntAct/BioGRID) [PMID 19959994, 29474632]; SRC (IntAct/BioGRID/HPRD) [PMID 12645577, 12707358, 15456896, 15749833]; STAP2 (IntAct/BioGRID/HPRD) [PMID 16365431]; STAT3 (IntAct) [PMID 19345327]; STING1 (BioGRID) [PMID 33723219]; STK26 (BioGRID) [PMID 25642822]; STMN2 (HPRD) [PMID 14743216]; SYT8 (BIND) [PMID 15494311]; TAB1 (BioGRID) [PMID 18316610]; TAB2 (DIP/BioGRID) [PMID 21811235, 22904686]; TAB3 (BioGRID) [PMID 27497262]; TANK (IntAct/BioGRID) [PMID 30561431]; TAX1BP1 (BioGRID) [PMID 33545068].
IKBKB interacts with TBC1D1 (BIND) [PMID 15494311]; TBK1 (IntAct/HPRD) [PMID 14560022, 21782231]; TCN1 (BIND) [PMID 15494311]; TERF2IP (BioGRID) [PMID 34187905]; TFAP2C (IntAct/BioGRID) [PMID 21988832]; TFRC (BioGRID) [PMID 23016877]; TGFBR1 (BIND) [PMID 15761153]; TIMM50 (IntAct) [PMID 14743216]; TMEM41B (BIND) [PMID 15494311]; TNF (BioGRID) [PMID 16603398, 20005846, 27307491, 27545878, 33469115]; TNFAIP3 (IntAct/DIP/BioGRID/HPRD) [PMID 11594795, 21220427, 26649818]; TNFRSF1A (IntAct/BioGRID/HPRD) [PMID 10755617, 11002417, 11821416, 18949366, 19150425, 21119000 and 6 more]; TNIK (IntAct/DIP/BioGRID) [PMID 22904686]; TNIP1 (BioGRID) [PMID 35831314]; TNIP2 (IntAct/BioGRID) [PMID 21784860, 30561431]; TOLLIP (BioGRID) [PMID 29474632]; TP53 (IntAct/DIP/BioGRID) [PMID 19196987, 19883646]; TP63 (BioGRID) [PMID 20145131]; TP73 (BioGRID) [PMID 21482671]; TPX2 (IntAct/DIP/BioGRID/HPRD) [PMID 17939994]; TRADD (DIP) [PMID 18198944]; TRAF1 (BioGRID) [PMID 12709429, 20856938]; TRAF2 (IntAct/BioGRID/HPRD) [PMID 11359906, 18198944, 18362886, 19150425, 20449947, 21782231 and 5 more]; TRAF3IP2 (BioGRID/HPRD) [PMID 10962033, 12943667, 24561578]; TRAF6 (IntAct/DIP/BioGRID) [PMID 16920630, 21782231, 22904686, 36098982].
IKBKB interacts with TRAPPC9 (BioGRID) [PMID 15951441]; TRIM21 (IntAct/BioGRID) [PMID 11971985, 19675099, 29667579]; TRIM27 (BioGRID) [PMID 16393995]; TRIM40 (BioGRID) [PMID 21474709]; TRIM5 (BIND) [PMID 15494311]; TRIM6 (BIND) [PMID 15494311]; TRIM67 (BioGRID) [PMID 36215168]; TRPC4AP (BioGRID/HPRD) [PMID 14585990, 32889079]; TSC1 (IntAct/BioGRID) [PMID 17693255]; TSPAN32 (BIND) [PMID 15494311]; TUBA3C (IntAct) [PMID 14743216]; TUBA3D (IntAct) [PMID 14743216]; TUBB (IntAct) [PMID 14743216]; TUBB2B (IntAct) [PMID 14743216]; TUBB4A (IntAct) [PMID 14743216]; TWIST1 (BioGRID) [PMID 23375009]; UBA52 (HPRD) [PMID 16267042]; UBB (HPRD) [PMID 16267042]; UBC (BioGRID/HPRD) [PMID 16267042, 28190767]; UBXN7 (BioGRID) [PMID 36096451]; USP18 (BioGRID) [PMID 26240016]; USP4 (BioGRID) [PMID 21331078]; USP5 (BioGRID) [PMID 33060560]; USP9X (HPRD) [PMID 14743216]; UVRAG (BIND) [PMID 15494311].
IKBKB interacts with VDAC1 (IntAct) [PMID 21782231]; VHL (BioGRID) [PMID 27693634]; VIM (BioGRID) [PMID 22536447]; WDR19 (BIND) [PMID 15494311]; WEE1 (BIND) [PMID 15494311]; YWHAB (HPRD) [PMID 16024783]; ZBP1 (BioGRID) [PMID 36268590]; ZC3H12A (IntAct) [PMID 22037600]; ZPR1 (BIND) [PMID 15494311].
IKBKB is in a complex with BCL10 (CORUM) [PMID 15746428]; BIRC3 (CORUM) [PMID 20005846]; CASP8 (CORUM) [PMID 15746428]; CCAR2 (CORUM) [PMID 14743216]; CDC37 (CORUM) [PMID 14743216]; CHUK (IntAct/CORUM) [PMID 9346485, 9751059, 9751060, 10893415, 11971985, 12620219 and 8 more]; CREBBP (CORUM) [PMID 11971985]; CUL1 (CORUM) [PMID 14743216]; ELP1 (CORUM) [PMID 9751059]; ERC1 (CORUM) [PMID 15218148]; FBL (CORUM) [PMID 14743216]; FBXW11 (CORUM) [PMID 14743216]; FBXW7 (CORUM) [PMID 14743216]; HSP90AA1 (CORUM) [PMID 14743216]; HSP90AB1 (CORUM) [PMID 14743216]; IKBKG (IntAct/CORUM) [PMID 9751060, 10893415, 11971985, 12612076, 12620219, 14681455 and 6 more]; IQGAP2 (CORUM) [PMID 14743216]; KPNA2 (CORUM) [PMID 14743216]; LRPPRC (CORUM) [PMID 14743216]; MALT1 (CORUM) [PMID 15746428]; MAP3K14 (CORUM) [PMID 9346485, 9751059, 14743216]; MAP3K7 (CORUM) [PMID 20005846]; MCC (CORUM) [PMID 14743216]; MTIF2 (CORUM) [PMID 14743216]; NCOA2 (CORUM) [PMID 11971985].
IKBKB is in a complex with NCOA3 (CORUM) [PMID 11971985]; NFKB1 (CORUM) [PMID 14743216]; NFKB2 (CORUM) [PMID 14743216]; NFKBIA (CORUM) [PMID 9751059]; NFKBIB (CORUM) [PMID 14743216]; PDCD2 (CORUM) [PMID 14743216]; POLR1A (CORUM) [PMID 14743216]; POLR1B (CORUM) [PMID 14743216]; POLR1D (CORUM) [PMID 14743216]; POLR1E (CORUM) [PMID 14743216]; POLR1G (CORUM) [PMID 14743216]; POLR2H (CORUM) [PMID 14743216]; POLR2L (CORUM) [PMID 14743216]; RASAL2 (CORUM) [PMID 14743216]; RBCK1 (CORUM) [PMID 20005846]; REL (CORUM) [PMID 14743216]; RELA (CORUM) [PMID 9751059, 14743216]; RIPK1 (CORUM) [PMID 20005846]; RNF31 (CORUM) [PMID 20005846]; RO60 (CORUM) [PMID 11971985]; RPL30 (CORUM) [PMID 14743216]; RPL4 (CORUM) [PMID 14743216]; RPL6 (CORUM) [PMID 14743216]; RPL8 (CORUM) [PMID 14743216]; RPS11 (CORUM) [PMID 14743216].
IKBKB is in a complex with RPS13 (CORUM) [PMID 14743216]; SEC16A (CORUM) [PMID 14743216]; SKP1 (CORUM) [PMID 14743216]; TAB1 (CORUM) [PMID 20005846]; TAB2 (CORUM) [PMID 20005846]; TNF (CORUM) [PMID 20005846]; TNFRSF1A (CORUM) [PMID 20005846]; TNIP1 (CORUM) [PMID 20005846]; TRADD (CORUM) [PMID 20005846]; TRAF2 (CORUM) [PMID 20005846]; USP2 (CORUM) [PMID 14743216].